# GOBP_KERATAN_SULFATE_PROTEOGLYCAN_METABOLIC_PROCESS

Organism: Homo sapiens
Source: MSigDB 2026.2.Hs, GO biological process

keratan sulfate proteoglycan metabolic process

Members (18):
- CHST5 (carbohydrate sulfotransferase 5)
- B3GNT3 (UDP-GlcNAc:betaGal beta-1,3-N-acetylglucosaminyltransferase 3)
- B4GALT4 (beta-1,4-galactosyltransferase 4)
- CHST1 (carbohydrate sulfotransferase 1)
- B4GAT1 (beta-1,4-glucuronyltransferase 1)
- CHST6 (carbohydrate sulfotransferase 6)
- ST3GAL4 (ST3 beta-galactoside alpha-2,3-sialyltransferase 4)
- GNS (glucosamine (N-acetyl)-6-sulfatase)
- CHST2 (carbohydrate sulfotransferase 2)
- B3GNT7 (UDP-GlcNAc:betaGal beta-1,3-N-acetylglucosaminyltransferase 7)
- ST3GAL3 (ST3 beta-galactoside alpha-2,3-sialyltransferase 3)
- CHST3 (carbohydrate sulfotransferase 3)
- ST3GAL6 (ST3 beta-galactoside alpha-2,3-sialyltransferase 6)
- ST3GAL2 (ST3 beta-galactoside alpha-2,3-sialyltransferase 2)
- B3GNT2 (UDP-GlcNAc:betaGal beta-1,3-N-acetylglucosaminyltransferase 2)
- GLB1 (galactosidase beta 1)
- ST3GAL1 (ST3 beta-galactoside alpha-2,3-sialyltransferase 1)
- B3GNT4 (UDP-GlcNAc:betaGal beta-1,3-N-acetylglucosaminyltransferase 4)

Exact source: GO:0042339
